# AT3G12730 binding targets (part 2 of 2)

Organism: Arabidopsis thaliana
Source: Plant Cistrome DAP-seq (O'Malley et al. 2016)
Assay: DAP-seq on PCR-amplified, unmethylated leaf genomic DNA
Peaks: 10750
Target rule: peak summit from 1,000 bp upstream to 200 bp downstream of the gene start

Genes with a peak near their start, continued:
WIH1, AT3G45530, AT4G31450, AO4, AT1G05550, AT3G14067, CYP93D1, AT2G28620, AT5G41614, AT5G47710, AT1G55840, AT5G57340, AT5G16090, AT5G61400, MS1, HHP4, RLP50, AT4G00520, CDC20.1, NRT1.6, EER4, AT3G59890, AT4G14390, AT5G66070, AT4G15820,
AT1G07940, NFXL2, AGO4, TPI, AT5G56530, AT5G24050, AT3G58430, SCRL4, AT1G80500, AT2G46495, AT4G32265, EDR2, AT4G29260, AT5G57700, AT1G62250, AT3G45245, AT4G13730, AT1G75620, AT4G26620, AT3G53580, AT5G09450, AT5G26610, AT3G01313, AT3G58240, AT5G16740,
AT2G30000, AT3G20900, DGAT2, AT3G13224, HAI2, CHLM, AT4G23970, AT3G22072, IQD22, AT2G24600, AT5G11970, CLL2, ARF17, AT3G18870, AT3G12775, EIF2 ALPHA, AT2G06500, TBL35, AT2G24550, AT3G47200, AT3G53611, TUB2, AT3G58290, AT5G52882, SVL4,
AT2G22110, AT4G26960, AT3G56880, AT2G33550, RANGAP1, CHL-CPN10, AT5G44065, AT4G16475, AT3G52440, SNRK2.3, AT5G17650, AT5G33390, UMAMIT38, AT2G30530, AT5G37380, TOP3A, AT3G55760, EDA7, CTF7, MEE51, AT5G37420, AT5G03710, AT3G45673, AT2G02050, MEB2,
CYP86B1, AT5G09300, AT2G30630, AT4G31441, AT4G12917, NET3C, AT5G63740, AT3G10320, PERK8, AT2G39640, CPK26, AT1G57790, CHR17, AT5G66050, AT5G37430, AT4G00905, AT1G75210, AT1G54840, MBD10, AT1G07485, AT4G31805, AT3G49540, AT2G23390, MS2, NF-YA4,
GDPD5, CRF1, HAK5, SQE2, AT5G04047, TT1, AT2G16050, ARF4, LURE1.1, SAG13, PDLP4, SPPA, AT4G10815, AT1G58280, RABG3A, PNP-A, AT2G18193, AT1G33710, AT5G38570, AT3G51075, TLP9, AT5G47210, SPD1, PCN, PFA-DSP4,
PLC5, AT3G28550, MC1, MCT1, AT3G45950, AT4G09360, AT3G54800, AT4G36580, AT1G16760, SPIK, LYM3, AT3G27100, AT2G43371, AT2G29770, AT3G42150, AT2G38820, AT3G15040, CYP705A3, FAD6, CYSB, AT5G37410, 4CL8, TPX2, GER1, AT1G04780,
PUT4, AT3G61340, AT3G49900, ALIS1, CYP704A2, PP2-A10, AT3G60480, FIM5, AT3G01950, AT1G15120, AT1G71370, AT1G03365, AT4G17720, AT3G42148, LTI78, AT4G11750, AT4G04360, AT1G78420, EIF4B1, AT4G17410, AT1G55700, AT4G31520, HEB1, HAP8, AT3G43580,
AT5G42146, FLD, AT3G25480, AT4G30670, PLDALPHA3, AT4G26450, CYP96A14P, LHCA1, AT3G07025, AT3G51220, GH9B11, AT5G60250, AT3G01940, NRPB9B, AT1G70950, ELF4-L1, AT3G47130, NFU1, AT3G01311, AT1G16870, AT1G73380, AT4G01210, AT5G25300, AT1G53410, ILL1,
AT4G27870, UBQ3, AT5G43455, AT1G68680, TGG2, SAMDC, AT2G29150, AT4G00590, AT3G28958, APS2, RL1, CDF3, AT4G32130, UGT72E2, AT3G56590, AT4G14260, AT5G51610, AT2G46060, AT3G49744, TAF4B, AT1G50110, AT2G21930, AT1G14300, LOS2, PGR5-LIKE A,
MTPB1, AT5G54660, AT5G01030, AT5G03110, MIR847, emb2170, USP, FSD3, AT1G77855, AT1G16930, AT2G25770, AT5G47980, SEN2, AT3G10910, EXPB3, AT2G39690, MIR169e, UBP19, AT3G16200, UEV1D-4, LST8-1, AT2G24650, NAC048, AT4G27850, AT1G77620,
AT5G18470, AT1G61930, NRAMP5, AT5G04885, AT3G15800, AT3G52620, ENODL9, PMAT1, KRP2, AT5G37470, AT2G24830, BETA-OHASE 2, LCR30, LOX5, WRKY53, FKBP12, AT4G26730, AT5G63940, AT1G14330, AT3G43750, AT2G18370, ERL2, ENODL16, AT5G38820, AT4G39986,
THA2, AT5G15948, AT4G38980, AT3G24000, POM1, FMO GS-OX5, AT2G31271, AT4G13580, AT5G26990, MIR395b, AT1G52070, FLP1, MSRB3, AT4G39700, AT1G56420, ZPR1, TOC33, LHCA4, AT1G10400, LOH1, AT5G04980, AT2G41000, AT2G22590, AT1G67790, AT4G33130,
AT4G34630, NF-YA7, AT3G44220, PTEN1, AT4G37225, AT4G19191, AT5G20885, AT1G75166, AT3G23700, AT5G54100, CIPK15, RGL1, RIC10, AT5G45410, AT5G66940, AT3G24530, LHCB4.1, AT5G44520, NET2C, AT5G32450, EXL5, AT1G76120, TBL42, AT1G59725, TRX3,
ADH1, MAPKKK14, AT2G20590, AT5G41120, AT1G66060, AT5G47190, MUB6, ACLA-3, G6PD4, AT4G33560, NAI2, VAP27-1, AT4G36700, RAP74, AT3G03890, ZIM, AT2G17785, AT1G15030, CSLC6, AT3G20362, RAP2.2, UREG, AT3G01060, GC1, MIR169f,
AT5G40405, CTEXP, AT2G18330, ATCHX7, AT2G46550, AT5G42470, TIFY7, AT3G58520, LACS4, AT5G64500, AT5G17360, AT5G01732, APC2, AT5G40860, BS14A, AT5G20160, AT3G50550, AT2G19350, NHL8, ALA3, AT3G46614, AT4G24015, AT2G15280, DHS, ML3,
AT4G30490, AT2G16030, AT5G23650, AT3G15578, AT5G03995, DUT1, GAE3, AT1G28060, AT1G19376, scpl23, GB2, EMP1, AT1G18820, MEF19, EPF2, AT3G52920, AT5G55125, RLK1, AT4G23740, AT1G11480, ACBP3, MIR157c, MSS3, AT3G29270, AT4G21110,
AT2G43300, AT5G41612, ORC4, AT3G43623, PP2-B1, AT1G23830, AT3G21910, SRS2, AT5G37960, PRXQ, AT2G17360, AT3G03400, AT5G54010, AT2G32870, LCR55, SK32, AT3G59500, AT1G70030, PTM, GR-RBP5, CF9, AT3G30320, AT4G02010, CRK42, PP2A-1,
GALK, CHUP1, AT2G20100, bZIP5, AT3G45555, TIP1, AT3G16840, MYB119, AT2G41640, NdhO, AT5G54520, AT3G49307, AT5G65166, AT3G22142, RPK1, AT1G68040, AT1G32010, KUP3, AT5G06890, AT2G35859, AT1G08005, AT1G55230, U2.2, AT5G42740, AT5G26290,
AT5G07710, AT4G10050, AT3G28956, RACK1B_AT, AT2G17060, GAPC1, AT4G36850, AT2G40095, D6PKL2, STR18, AT1G68238, AT1G25300, AT1G65720, CAT3, AT2G44580, AT2G41870, GCL1, AT3G27220, AT1G59740, SCE1, AT5G21080, CYP76C5, CML30, AT5G43450, DREB1A,
AGP41, CDC48B, AT1G21670, AT4G25830, AT2G01023, SCRL3, AT4G17620, CAX11, APR1, G6PD2, AT5G51730, AT2G11271, AT2G04045, AT5G02890, AT5G09910, AT1G27550, AT1G26771, AT2G37400, AT4G34170, MYB80, AT1G69610, CYS1, AT1G43630, AT2G36261, AT1G35780,
AT3G48030, NPQ7, AT4G34272, PGK, AT5G10690, AT3G15740, AT1G06900, AT3G62650, AT5G40020, AT1G78830, AT5G54095, AT1G13190, AT4G00390, ROD1, AT2G44798, AT3G22670, AT2G39610, AT3G06090, AT4G37380, AT4G19045, MIR169n, AT5G40855, AT3G50620, HCF153, AT4G25410,
FAS1, AT5G34780, RL2, AT1G52860, SS2, GLR3.3, AT5G05520, APO3, XGD1, AT5G11480, AT1G15330, AT4G26830, AT5G29624, PAP11, AT3G44330, BLH4, AT5G13660, AT1G61400, TOPP6, AT4G16530, AT1G33415, ANNAT8, AT1G48912, HTA7, PIP5K1,
AGL28, EIF3C, AT5G16940, AT3G46020, AT2G19572, AT1G13570, ARR4, AT1G26762, AT3G25855, UNG, AT2G43180, AT5G05790, AT5G45240, RTM1, MIR169l, AT4G05091, AT2G43450, CHL, AT3G62940, EMB2107, AT1G29195, AT5G18190, AT5G12150, AT1G56345, AT1G22610,
AT2G37840, AT1G66130, GLIP6, AT2G20805, AT5G47435, FD, AT3G14780, AT1G21590, XIG, AT4G18110, STP12, AT1G56670, AT5G28740, AT4G01023, PIA1, LBD7, MEE39, SCL14, UGT84A3, AT3G62200, AT1G05950, AT4G00990, AT3G53470, AT1G12938, AT5G18970,
AT3G24830, NUDT8, U2AF35B, AT3G30430, AT3G15070, RTFL4, AT5G53770, AT1G33780, RLP29, CRF3, AT4G38070, AT1G13810, AT3G13160, ZIF1, GRP2B, TMT3, AT1G22630, AT4G15390, DXR, AT3G49520, AT1G23140, AT1G69340, AT4G08670, AT1G31670, AT3G61962,
ABIL3, AT1G76640, AT1G72620, FLA9, AT3G21000, EML1, AT1G79030, LTA2, PEX11D, AT5G55830, CKB4, SYP41, GAUT12, AT3G20620, AT1G05894, AT5G62900, MIR406, AT3G52390, AT3G62110, AT4G03000, IDH2, AT4G08460, AT1G12470, AT1G23570, AT3G53740,
MIR169k, AT4G15640, AT2G46100, SWA1, AT3G48980, VAB1, SUC2, PHYE, AT2G39855, FBA8, AT5G56940, AT2G35070, mSFC1, AT4G07675, AT1G33010, SOB3, AT3G59210, RPA1A, AT3G62570, ZW18, CDKB2;2, AT2G44770, IQD26, AT1G19290, HPL1,
ACR6, AT5G60080, CINV1, PWD, AT2G17710, PFK5, AT5G37460, AT3G45955, AOX1A, HSFA1E, AT5G59270, AT1G67865, AT5G02220, FRO2, AGT2, AT3G60260, AT1G06830, EGL3, AT2G46200, VPS20.1, PFD1, SUMM2, BMY3, OASC, AT3G55710,
TCP2, AT4G00755, SOT12, AT3G21620, AT4G13230, AT3G25720, AT1G61540, SCAR2, AT1G27070, PEPR2, AT1G63660, AT1G62421, AT1G60750, AT2G31945, AT1G73630, AT4G20880, VTI13, AT2G07687, AT1G61860, PLAT3, MIR399d, AT3G56480, SPL2, GATA10, TTL2,
TIF3C2, AT1G72890, YSL4, AT2G47710, AT5G26250, AT3G17370, ASN3, AT3G21460, AT1G05280, AT2G42650, AT5G28320, AT1G15450, RHM3, AT5G50990, AT5G58950, AT1G72590, AT5G41850, AT5G07770, AT5G50350, AT1G17150, AT1G52330, HAM1, YSL2, AT1G71500, GDH3,
AT3G05320, AT1G68650, EMB3141, ATG18C, AT1G49015, AT3G24230, AT5G56920, CHX23, SMU1, APS3, AT1G19750, AT5G12970, UTr7, AT5G61390, AT5G60430, AT5G51490, AT3G12850, AT4G18930, FRB1, RHF2A, AT4G17960, AT4G19050, AT3G25030, APS1, AT5G05365,
AT1G76350, MLP34, AT1G68820, MIR156g, AT5G18940, THH1, AT5G11080, AT5G23850, AT3G22040, PGSIP3, AT3G60410, AT4G18220, AT3G14910, AT4G00500, UPF3, LIN2, AT2G35310, GLR3.4, AT3G05685, UPS5, AT2G25370, AT2G33815, AT2G24390, AT4G16790, AGP40,
GRF11, AT1G67238, TET6, AT5G11490, AT2G19080, AT1G55770, AT3G04390, AT1G30070, AT3G16780, NHX8, ABCC5, AT5G26840, GATA14, SGR5, LEC1, ALN, AT5G07740, AT1G22460, AT3G02510, AT4G38700, MGP4, AT2G25560, AT5G56570, AT2G20110, PUB17,
AT1G10120, CAD1, MGT2, PLC1, PATL1, AT3G04480, AT5G66330, AT2G05812, AT4G35660, NF-YA5, AT5G66290, AT1G13200, AT3G28620, AT5G52540, AT4G33770, OPT2, AGL56, URE, AT3G49550, LBD14, AT4G39630, AT2G07120, AT1G03670, LIS, AT5G50760,
AT2G40910, AT5G08250, AT1G12300, PP2-A2, LCR49, LBD5, AT1G15240, AT3G28216, AT5G18750, ORP1A, CAX7, GUS1, AT1G71280, DWA3, MPK2, HDG1, AT1G52460, AT1G70280, ERA1, LBD35, AT4G19110, PAE2, AT3G03170, AT1G01910, STT3A,
AT1G07440, ECA4, AT5G44980, AT1G78476, AT1G19060, MIOX5, HB22, SS3, PP2C74, AT4G35690, AT5G49690, MIR169d, AT1G72460, AT3G22080, AT1G30470, AT1G53690, AT4G13370, ATSPS4F, AT3G58410, AT1G21070, AT3G07260, ARR15, BCAT-2, AT2G27080, FTIP1,
AT2G33000, AT5G45280, AT1G22100, GATB, AT2G37050, KP1, AT1G16445, MIR778, AT3G44810, AT4G30650, TET2, AT5G36190, HDR, AT1G10350, FRS7, PHP, YUC5, AT2G36632, AT1G08310, TRM24, AT5G37670, DREB2B, RPL3P, FIP1[V], AT2G24780,
AT5G61260, AT3G27550, AT1G80950, AT3G62010, PAP10, AT1G15230, AT4G19500, AT5G03330, SNAP30, AT4G17483, GAD4, AT5G16470, AT4G26350, AT5G02811, AT5G40530, UGT84B2, AT1G36640, PNC2, AT2G44230, PBP1, MES16, PLA2-BETA, AT3G13310, AT4G31740, AT2G43990,
AT3G02315, AT2G27402, MBD3, AT5G59305, QS, AT4G01230, AT1G04300, AT5G07730, TAS2, sks3, AT4G00780, AT1G74250, UKL4, TT2, AT4G32920, AT5G28000, AT3G08990, SCRL5, AT2G25590, CK1, HEB2, AT5G38580, AT4G37235, NDC1, MEB1,
AT5G18540, AT3G03240, AT1G12630, VRN5, MIR395a, AT1G68180, AT2G44000, GolS3, HMA2, AT2G14660, CP1, AT4G16030, AT5G45560, AT1G48650, AT5G21090, AT5G05985, VAMP723, ITPK4, RABB1C, TGA3, AT5G47860, AT1G34042, AT2G18240, XERICO, AT4G37220,
MAP1C, ERG28, AT2G34123, AT3G15710, AT3G18952, AT1G23130, AT2G48100, HOL1, AT5G35460, AT1G60590, AT3G23600, AT2G24700, AT4G28350, ATL63, AT3G48230, AT4G21870, TNO1, AT5G65900, EDR1, SR30, GUN5, AT3G08750, AT1G21835, AT3G04760, PGIP2,
AT5G16460, PUP9, BG5, MIR172d, AT3G14260, AT5G61310, EICBP.B, DA1, OPT9, AT5G41380, AT5G03944, AT3G55795, AT3G31051, AT2G43230, AT5G16453, CEF, AT3G61410, AT1G61780, LCR51, NF-YB11, SNRK2.10, AT5G43211, VIM5, AT1G57690, AT4G32342,
AT5G17340, AT1G54020, GAMMA CAL2, AT2G39500, AT4G09012, AT4G20350, AT1G23120, AT3G53630, RLF, AT1G36095, AT2G19610, AT4G33900, AT1G75200, SUB, KCO6, AT1G20940, AT3G42390, AT3G19230, RHL2, AT4G17790, AT5G25580, SAD2, MAPKKK21, AT1G30910, ALDH11A3,
AT5G28690, PLDALPHA2, PLDP2, AT5G16420, CEN2, AT1G03020, AT3G24929, AT3G09590, AT1G32020, PS2, EMB2217, AT1G78990, AT1G28135, AT1G74456, NIT1, AT2G24380, PFA-DSP3, ROXY2, AGD11, AT4G13030, GATA3, AT2G24834, AT5G23490, AT1G55928, AT3G24820,
PSAD-2, AT1G27350, AT2G17020, AT2G18850, EMB1789, STIPL1, AT5G15030, AT3G20280, GPP1, CYP79F1, AT3G19970, ADF3, AT2G33760, BLH3, SCRL23, AT5G16410, AT5G05240, EXPA18, LOG2, GDPD6, AT3G32960, AT1G20570, AT2G20362, AT4G13860, AT5G54210,
SNOR30, AT5G62890, AT5G13720, AT4G39780, GXM2, AT4G14385, AT2G17525, AT4G10955, RBL1, AT2G32580, AT1G48950, AT4G17718, AT4G03040, AT5G05795, AT1G75295, PLE, AT1G54880, AT3G14855, AT4G13060, AT2G24205, AT3G11310, AT4G22250, SGT, AT1G70430, AT1G13605,
TCP12, FUM1, AT1G24320, AT2G28460, EXO70G1, APRL7, CBL1, GPS1, AT3G58180, BZIP34, ECR1, AT3G49740, AT5G35740, AT3G15640, AT1G12450, AT4G18530, AT1G22160, PUB39, AT2G05760, AT1G16020, VSP2, ARF16, AT3G27270, NRT1.5, AT4G14920,
UCH1, AT4G25940, AT3G10415, Fes1A, AT1G51610, AT3G03080, AT2G37700, EDA39, AT5G48440, AT5G10710, MEE26, AT4G12600, AT5G48590, LCR17, ATMAP65-6, ATU2AF65A, AGL105, AT1G35410, SYP42, AT4G12065, AT1G33475, AT3G25400, CIPK19, AT3G22980, SQD2,
AT2G30990, CaS, SKP2A, AT1G72350, ABCC15, AT3G57630, AT1G34320, AT5G59260, AT5G44970, GATA5, AT2G40390, UNE11, AT1G05330, AT3G25570, AT5G07020, AT2G17160, emb1644, BAP2, AT1G17790, AT5G18740, ATSAC1B, AT4G25870, AT2G01160, AT5G23590, QKY,
PIRL3, AT3G30160, APO2, ATX2, AT4G03965, AT1G27690, AT3G17120, PGM2, ATSERAT3;1, AT5G56440, AT3G52565, AT1G23460, AT3G25573, AT4G29390, SRC2, AT5G49640, AT1G15190, AT5G15940, AT1G26400, DCP5-L, AT5G25415, AT3G22350, AT3G29375, HTB11, AHA10,
AT4G32110, IRT1, AT5G58595, ECT1, AT1G73440, IPS1, AT3G05220, AT2G43460, AT3G22970, AT3G49060, AT5G39250, PGDH, AT5G55690, CYP96A8, AT4G14300, AT5G47740, AT1G26650, CPK27, AT2G33260, HA3, AT1G47395, RABG3c, AT5G40320, AT4G28430, PHO2,
AT4G19430, AT4G13885, NTL, AT3G25099, VEL3, AT4G20980, NAKR2, MGP1, WRKY31, AT3G06200, YSL7, SLY2, AT1G49475, AT4G14276, AT1G01073, TBL23, AT2G24580, AT1G67670, AT3G53840, AT2G37160, AT1G64530, APK4, INO, WRKY55, AT3G57980,
IGPD, CDS2, AT1G80930, AT5G47420, SPA2, AT4G25150, AT3G53960, TAS1A, LAF1, GATA15, SPS1F, AT5G66530, AT1G76230, AT1G61410, AT4G32350, AT4G22610, AT1G09230, AT2G20740, FAAH, AT5G14110, AT2G04360, AT3G12860, AT4G09940, LOX1, AT4G31440,
AHP3, AT3G25930, AT1G10652, AT3G11770, LPPepsilon2, AT4G33660, MSRB1, AT5G37920, AT4G32290, AT3G05500, AT3G25790, CUL1, AT5G35230, AT3G58920, AT1G56660, AT2G05600, FMN/FHY, AT5G05280, AT2G39790, UGT84A2, AT5G51580, ALG10, AT1G62210, AT4G31630, AT1G70209,
AT3G14172, AT3G09500, AT5G53360, AT1G45165, AT2G28430, AT1G20460, AT3G50020, MSRB2, MC3, CHX3, AT1G03022, AT5G19340, ERD5, AT4G10070, SUFE2, AT3G01980, AT4G36640, GSTZ2, AT4G12070, GGT1, AT5G37667, AT5G62730, AT3G59160, AT5G45640, LBD8,
AT3G23950, TBP1, PAP5, AT5G34829, AT4G03610, AT1G54410, AT5G49530, AT3G22250, KCS13, AT1G74453, ABCA7, AT4G37170, AT3G44755, AT2G26270, AMT1;1, DFO, TDP1, NRT1.7, AT3G19240, AT2G34740, AT2G04220, VPS15, AT1G19660, bHLH121, RAB7A,
GH9A1, AT1G27860, PECT1, GLN1;4, AT1G79190, AT5G16590, AT5G65480, AT5G21910, PP2CG1, MLH1, MIR157a, AT2G24370, BZIP53, AT4G02005, GDPD2, NUDT24, FIE, AT3G51510, ARI10, AT3G54450, AT5G53045, NRT2.4, AT1G66210, APT4, AT4G19985,
AT5G11140, CRR41, AT3G58230, AT4G15810, AT5G28150, MIR850, scpl35, AT4G03250, MAM1, STH, AT2G02510, AT5G41430, BSMT1, AT4G34330, AT1G05510, OPT1, AT3G01580, AT1G23690, AT3G49080, AT5G51800, AT5G39380, AT2G23790, AT5G03380, AT3G47070, RBL10,
ENODL22, AT5G14880, VAM3, AT5G18730, PRT1, AT1G18050, SHOC1, AT3G17410, AT5G39390, AT3G01230, XBAT35, AT2G29810, AT4G00070, AT5G05570, AT5G48775, ATTRX4, TIM44-1, PAP14, AT3G17998, AT4G32270, AT2G21160, AT1G77910, AT3G55550, bHLH38, AT3G10195,
AT2G35470, PRA1.G1, AT3G45090, AT5G42610, AT5G67510, AT5G48960, RBL, AT2G21110, SPX2, AT4G13500, AT5G63710, AT3G07500, UGT73D1, SHA1, AT4G09520, LAP1, LCR81, AT2G15360, AT5G46770, AT5G20670, AT3G47675, AT5G09240, AGL75, AT5G08391, ROC1,
AT5G56120, AT4G05590, NF-YC9, AT5G53930, AT5G07910, NADK2, BAM1, AT3G52730, CP33, AT1G06810, AT1G53770, pBRP2, NTRB, AT3G23620, WRKY22, AT4G18815, AT5G40910, AT4G25210, PAP19, PYL7, AT2G20210, CYSD1, LAS, AT1G30550, AT1G14450,
EXPA14, AT5G16870, AT5G42825, HVA22F, AT3G22580, AT1G07190, AT3G25130, DGK4, AT3G15420, AT1G62181, AT4G39050, SHM3, MOT1, TPR15, AT4G17612, CAN, MAKR5, AT3G46600, AT1G03650, AT3G10210, AT1G32740, AT4G27580, SOT17, AT1G29520, AT4G37560,
AT1G17147, AT3G50320, HST, AT4G30040, AT1G07070, AT1G26640, AT4G02210, AT4G11680, ML5, AT2G05540, AT1G55660, DER1, AT2G22730, AT2G27260, ARF6, GRF7, AT3G15358, AT4G38120, AT1G52130, AT2G27505, PELPK1, AT4G37180, SUVH1, SYP23, AT2G38780,
AT1G53610, AT3G46990, HEMA2, NFD4, AT1G23110, MIR395e, AT5G01542, AT3G01570, AT2G03180, AT5G61360, XID, AT4G17680, AT2G28770, AT3G27910, MYB31, AT1G67890, SPP, AT4G26820, PGL2, ILR2, AT1G06270, MGT4, AT1G09680, SQS1, AT4G33905,
SDG40, AT4G30370, AT1G65483, MYB22, CYTC-1, RAP2.10, CNGC18, AT3G20980, AT4G37175, SUS6, AT4G14990, AT5G46020, CYCB2;3, AT5G39020, AT2G37880, AT4G35710, MAC5A, AT3G46950, AT1G53820, AT4G16695, AT5G44350, UBP8, AT2G42388, AT4G18372, AT2G19540,
AT1G19460, AT5G03030, AT3G62960, AT5G51110, AT2G20835, ROPGEF6, AT3G27555, DHNAT1, RPS2, AT2G44320, AT1G03960, AT4G34310, AT1G48170, LRX2, AT4G27435, AT3G15395, AT3G16800, ACR4, LUL3, LLG2, PRA7, AT3G59750, AT1G02110, AT1G52870, AT1G12990,
GCL2, AT1G55750, AT3G10030, AT1G28240, AT3G44006, TOZ, AT2G42390, TTN10, CRK10, MEF20, PAB6, YKT61, AT1G68670, GLU2, LCR37, AT2G12977, PEX7, S6K2, SPL1, RNR1, MEE56, GAMMA-VPE, AT4G19620, AT3G18215, MYB84,
YUC1

Family: G2like
Product: Homeodomain-like superfamily protein
GEO sample: GSM1925311
